# type II activin receptor binding

Organism: Macaca mulatta
Source: Gene Ontology annotations
Aspect: molecular function
Evidence codes: IEA electronic annotation; ISS sequence or structural similarity

Binding to a type II activin receptor.

Genes annotated directly (2):
- INHBA (inhibin subunit beta A): enables, IEA
- MAGI2 (membrane associated guanylate kinase, WW and PDZ domain containing 2): enables, ISS

Identifier: GO:0070699
Parent terms: is a activin receptor binding
